chloride channel regulator activity
Sus scrofa, Gene Ontology annotations

Binds to and modulates the activity of a chloride channel.

Identifier: GO:0017081
Parent terms: is a ion channel regulator activity
Child terms with annotated genes: chloride channel inhibitor activity (1)
Aspect: molecular function
Evidence codes: IBA biological aspect of ancestor; IEA electronic annotation

Genes annotated directly (2):
- BSND (barttin CLCNK type accessory subunit beta): enables, IBA; IEA
- CLCN2 (chloride voltage-gated channel 2): enables, IEA

Further genes annotated to more specific terms (1):
- CFTR (CF transmembrane conductance regulator)
